Organism: Danio rerio
Source: Gene Ontology annotations
Aspect: molecular function
Evidence codes: IBA biological aspect of ancestor; IEA electronic annotation

Genes annotated directly (1):
- sgpl1 (sphingosine-1-phosphate lyase 1): enables, IEA; IBA

GO term: sphinganine-1-phosphate aldolase activity
Catalysis of the reaction: sphinganine 1-phosphate = phosphoethanolamine + palmitaldehyde.
Identifier: GO:0008117
Parent terms: is a aldehyde-lyase activity
